# dipeptide transmembrane transporter activity

Organism: Bos taurus
Source: Gene Ontology annotations
Aspect: molecular function
Evidence codes: IBA biological aspect of ancestor; IEA electronic annotation; ISS sequence or structural similarity

Enables the transfer of a dipeptide from one side of a membrane to the other. A dipeptide is a combination of two amino acids linked together by a peptide (-CO-NH-) bond.

Genes annotated directly (4):
- SLC15A1 (solute carrier family 15 member 1): enables, IBA
- SLC15A2 (solute carrier family 15 member 2): enables, IEA
- SLC15A3 (solute carrier family 15 member 3): enables, IBA; IEA
- SLC15A4 (solute carrier family 15 member 4): enables, ISS; IBA; IEA

Further genes annotated to more specific terms (1):
MFSD1

Identifier: GO:0071916
Parent terms: is a oligopeptide transmembrane transporter activity
Child terms with annotated genes: dipeptide uniporter activity (1)
